# ZNF333 (zinc finger protein 333)

Organism: Homo sapiens
Source: ChEA3 tissue library, retina
Content: genes co-expressed with the factor in samples of this tissue

Co-expressed genes (300):
EFCAB12, ZNF480, BLOC1S6, PDE1B, TMEM45A, WHAMMP3, C12orf76, MIPOL1, IGFL4, AGBL4, RDH16, ATXN3, ASTN2, ZNF429, HRG, MTND5P13, ZNF774, KPNA5, MTND5P9, GADL1, CTD-2311M21.2, SFTPB, MUC17, GABPB2, PRDM7,
LINC00680, IYD, TESPA1, CCDC30, ZNF493, ZNF471, SLC27A5, AC007875.2, HTN1, LILRB4, MTND5P35, HNRNPCP9, ZNF788P, ZKSCAN3, CYP46A1, MTND5P27, TNIP3, FGF13, AC008072.1, KCNV1, PCSK5, THUMPD1, SEL1L2, ABCA9, SEPTIN7P2,
AKR1B15, CYP4A11, TTC34, CSN2, RP11-749H20.3, MTND5P24, TPM3P9, MYOM3, SPATA31D5P, RP13-726E6.2, BORCS8, SSX2, DACT3, FRK, KSR2, TEX9, ZDHHC15, OR56B1, MAS1, RP11-536C10.3, NPB, TBC1D8B, ORC4, LALBA, ATP9B,
ZSCAN30, FAM241A, C13orf42, RNASE13, ALOX12P2, HTN3, CHIAP2, RPS6KA5, DIPK2B, RP11-249L12.1, CASP10, TPRXL, ARHGAP15, MTCO1P11, ABHD12B, MAB21L3, OR4A14P, ANKRD26P1, WHAMMP2, GABRP, CACNB4, ZNF19, SLC22A2, KIAA1328, CACNA1A,
ADGRF1, CLEC9A, SPATA6L, PACRGL, SLC18A1, SPN, VNN1, FCRL5, SLFN12L, SACK1F, BMS1P17, UTS2B, ANGPT4, IQCF3, RP11-455G16.1, TMCO5A, TLR10, NME7, AL138479.3, MTND6P19, CCDC169, NPAP1, TRGV9, CEP43, FAM228B,
AC008565.1, ZNF200, GYG2P1, ADAMTS4, PGBD4, CA5A, MTND4P35, FBXO15, PLCXD3, C8orf34, OR2T27, RP11-111M22.2, CAPS2, AC130464.1, TPCN2, FCGR2B, PATE4, VCF2, FMO5, MTND1P20, DNAH8, MS4A18, FSIP2, TG, MTND4LP30,
RP11-814E24.1, ZNF44, KLRD1, OR52Z1, OR9I3P, SKINT1L, SULT1C5P, ACSM2A, RP11-72K17.2, CHP2, GRIN2B, ELOC, FCAR, PATE2, HLA-DQA1, SULT1B1, CCDC125, TCAF2, ODF2L, RP5-1063M23.3, DNAH6, APOL4, CYP2E1, ZNF506, RP11-1217F2.17,
CSMD1, RP11-226E21.4, EPPIN, INO80C, RP11-247I13.6, RP11-526A4.1, EFCAB3, CNR2, MTND6P14, TMEM182, ANXA13, CALB1, UMOD, RPAP2, HHLA1, CRYBB2P1, KIR3DL1, MTND2P12, KATNAL2, REDIC1, KCNE4, FCRL3, MTCO1P46, CFAP107, RBMY2FP,
SPDYE4, AR, HLA-L, MTND4P8, OR4D9, AP002962.1, SPEF2, FIRRM, CYB5R5, OR7E94P, CD101, CEACAM8, CYP4F11, WDPCP, TMCO5B, ACADSB, RCSD1, INSL4, CDH26, MZB1, INTU, SPINK9, ABO, KLF8, MPV17L,
ADGRF2P, RP11-846F4.6, ZNF383, MTND5P32, XAF1, LILRA1, CYP2B6, TRPM6, CTC-281F24.3, TCF23, PCDHA4, ADAM32, HOXB13, OLA1P3, REL, IGHV3-16, KLHL6, TPTEP1, RP11-504P24.3, SCIN, NEDD4, TMEM212, C12orf60, JAML, KIR2DL3,
TNFRSF9, DPPA4, EFHC1, ZNF829, TCEANC2, MS4A14, FAM197Y3, AL356289.1, MAB21L4, RP11-169L17.3, ZNF571, CYP3A5, CFAP251, KLKP1, TARDBPP2, TRPM8, LINS1, RP11-47I22.4, SPTLC3, AQP7, SEC14L6, HNRNPA1P54, COL28A1, OPN5, TRAF3IP3,
MOBP, LPA, GOLGA2P5, SPTA1, OR4A18P, CCDC90B, ZNF585A, TMEM154, MTCO3P39, MUC12, ASB3, CECR7, SLC2A5, C15orf40, CFAP54, HINFP, RPL39P28, SIDT1, HTRA4, MTRFR, CSF2RA, ATP1A4, NXNL2, NELL1, MTO1
